Organism: Homo sapiens
Source: Probes & Drugs

Targets (16):
- GABRA3 (gamma-aminobutyric acid type A receptor subunit alpha3): biochemical pActivity 9.35
- GABRA6 (gamma-aminobutyric acid type A receptor subunit alpha6): biochemical pActivity 9.35
- GABRD (gamma-aminobutyric acid type A receptor subunit delta): biochemical pActivity 9.35
- GABRB3 (gamma-aminobutyric acid type A receptor subunit beta3): biochemical pActivity 9.35
- GABRB1 (gamma-aminobutyric acid type A receptor subunit beta1): biochemical pActivity 9.35
- GABRG2 (gamma-aminobutyric acid type A receptor subunit gamma2): biochemical pActivity 9.35
- GABRA4 (gamma-aminobutyric acid type A receptor subunit alpha4): biochemical pActivity 9.35
- GABRP (gamma-aminobutyric acid type A receptor subunit pi): biochemical pActivity 9.35
- GABRG3 (gamma-aminobutyric acid type A receptor subunit gamma3): biochemical pActivity 9.35
- GABRG1 (gamma-aminobutyric acid type A receptor subunit gamma1): biochemical pActivity 9.35
- GABRE (gamma-aminobutyric acid type A receptor subunit epsilon): biochemical pActivity 9.35
- GABRB2 (gamma-aminobutyric acid type A receptor subunit beta2): biochemical pActivity 9.35
- GABRA2 (gamma-aminobutyric acid type A receptor subunit alpha2): biochemical pActivity 9.35
- GABRA1 (gamma-aminobutyric acid type A receptor subunit alpha1): biochemical pActivity 9.35
- GABRQ (gamma-aminobutyric acid type A receptor subunit theta): biochemical pActivity 9.35
- GABRA5 (gamma-aminobutyric acid type A receptor subunit alpha5): biochemical pActivity 9.35

Compound: PD127693
